Compound: Cidofovir
Species: Homo sapiens
Database: DSigDB
Evidence: approved drug, PubChem bioassay activity

Targets (1):
- ESR1 (estrogen receptor 1): Potency 9.5205 uM; Potency 26.6032 uM
